# Rora

Organism: Mus musculus
Source: miEAA, NPInter mature

microRNAs (20):
mmu-miR-295-3p, mmu-miR-10b-3p, mmu-miR-124-3p, mmu-miR-432, mmu-miR-146b-3p, mmu-miR-291a-3p, mmu-miR-125a-3p, mmu-miR-302a-3p, mmu-miR-1198-5p, mmu-miR-677-5p, mmu-miR-6367, mmu-miR-302b-3p, mmu-miR-294-3p, mmu-miR-10a-3p, mmu-miR-125b-2-3p, mmu-miR-155-5p, mmu-miR-137-3p, mmu-miR-6394, mmu-miR-351-5p, mmu-miR-302d-3p
